histone methyltransferase activity
Caenorhabditis elegans, Gene Ontology annotations

Catalysis of the reaction: S-adenosyl-L-methionine + histone = S-adenosyl-L-homocysteine + methyl-histone. Histone methylation generally occurs on either an arginine or a lysine residue.

Identifier: GO:0042054
Synonyms: histone methylase activity; histone N-methyltransferase activity
Parent terms: is a protein methyltransferase activity; is a histone modifying activity
Child terms with annotated genes: histone H3 methyltransferase activity (28); histone H4 methyltransferase activity (5); histone H2A methyltransferase activity (3)
Aspect: molecular function
Evidence codes: IBA biological aspect of ancestor; IDA direct assay; IEA electronic annotation; ISS sequence or structural similarity; NAS non-traceable author statement

Genes annotated directly (4):
- mes-2 (Histone-lysine N-methyltransferase mes-2): enables, IDA PMID:15380065; IEA
- mes-4 (Histone-lysine N-methyltransferase mes-4): enables, NAS PMID:12077420
- set-23 (putative histone-lysine N-methyltransferase set-23): enables, IEA; IBA
- set-9 (Histone-lysine N-methyltransferase set-9): enables, ISS; IEA

Genes annotated directly: enables, IEA (11):
lin-59 set-11 set-12 dot-1.4 met-1 dot-1.2 met-2 dot-1.5 prmt-5 dot-1.3 set-17

Genes annotated directly: enables, IBA (9):
- set-18 (Histone-lysine N-methyltransferase set-18)
- set-14 (SET domain-containing protein 14)
- prmt-7 (Protein arginine N-methyltransferase 7)
- set-8 (SET domain-containing protein)
- set-25 (Histone-lysine N-methyltransferase set-25)
- set-30 (MYND-type domain-containing protein)
- set-10 (MYND-type domain-containing protein)
- prmt-1 (Protein arginine N-methyltransferase 1)
- prmt-9 (PRotein arginine MethylTransferase)

Further genes annotated to more specific terms (17):
set-32 set-19 set-2 set-21 D1053.2 set-20 set-26 set-4 F22B7.9 fib-1 set-1 set-15 set-6 set-16 set-13 set-29 dot-1.1
